Organism: Homo sapiens
Source: Harmonizome dataset HMDB Metabolites of Enzymes
Set type: metabolite
Association: protein-metabolite associations by manual literature curation
Measurement: association by literature curation

Genes (80):
- ACAP1 (ArfGAP with coiled-coil, ankyrin repeat and PH domains 1)
- ASAP1 (ArfGAP with SH3 domain, ankyrin repeat and PH domain 1)
- ATP10A (ATPase phospholipid transporting 10A (putative))
- ATP10B (ATPase phospholipid transporting 10B (putative))
- ATP10D (ATPase phospholipid transporting 10D (putative))
- ATP11A (ATPase phospholipid transporting 11A)
- ATP11B (ATPase phospholipid transporting 11B (putative))
- ATP11C (ATPase phospholipid transporting 11C (ATP11C blood group))
- ATP8A1 (ATPase phospholipid transporting 8A1)
- ATP8A2 (ATPase phospholipid transporting 8A2)
- ATP8B1 (ATPase phospholipid transporting 8B1)
- ATP8B2 (ATPase phospholipid transporting 8B2)
- ATP8B3 (ATPase phospholipid transporting 8B3)
- ATP8B4 (ATPase phospholipid transporting 8B4 (putative))
- ATP9A (ATPase phospholipid transporting 9A)
- CAVIN2 (caveolae associated protein 2)
- INPP5D (inositol polyphosphate-5-phosphatase D)
- INPPL1 (inositol polyphosphate phosphatase like 1)
- PIGA (phosphatidylinositol glycan anchor biosynthesis class A)
- PIGB (phosphatidylinositol glycan anchor biosynthesis class B)
- PIGC (phosphatidylinositol glycan anchor biosynthesis class C)
- PIGF (phosphatidylinositol glycan anchor biosynthesis class F)
- PIGG (phosphatidylinositol glycan anchor biosynthesis class G (EMM blood group))
- PIGH (phosphatidylinositol glycan anchor biosynthesis class H)
- PIGL (phosphatidylinositol glycan anchor biosynthesis class L)
- PIGM (phosphatidylinositol glycan anchor biosynthesis class M)
- PIGN (phosphatidylinositol glycan anchor biosynthesis class N)
- PIGO (phosphatidylinositol glycan anchor biosynthesis class O)
- PIGQ (phosphatidylinositol glycan anchor biosynthesis class Q)
- PIGS (phosphatidylinositol glycan anchor biosynthesis class S)
- PIGT (phosphatidylinositol glycan anchor biosynthesis class T)
- PIGU (phosphatidylinositol glycan anchor biosynthesis class U)
- PIGV (phosphatidylinositol glycan anchor biosynthesis class V)
- PIGW (phosphatidylinositol glycan anchor biosynthesis class W)
- PIGX (phosphatidylinositol glycan anchor biosynthesis class X)
- PIGY (phosphatidylinositol glycan anchor biosynthesis class Y)
- PIGZ (phosphatidylinositol glycan anchor biosynthesis class Z (Gwada blood group))
- PIK3C3 (phosphatidylinositol 3-kinase catalytic subunit type 3)
- PIK3CA (phosphatidylinositol-4,5-bisphosphate 3-kinase catalytic subunit alpha)
- PIK3CB (phosphatidylinositol-4,5-bisphosphate 3-kinase catalytic subunit beta)
- PIK3CD (phosphatidylinositol-4,5-bisphosphate 3-kinase catalytic subunit delta)
- PIK3CG (phosphatidylinositol-4,5-bisphosphate 3-kinase catalytic subunit gamma)
- PIP4P1 (phosphatidylinositol-4,5-bisphosphate 4-phosphatase 1)
- PIP4P2 (phosphatidylinositol-4,5-bisphosphate 4-phosphatase 2)
- PISD (phosphatidylserine decarboxylase)
- PITPNA (phosphatidylinositol transfer protein alpha)
- PITPNB (phosphatidylinositol transfer protein beta)
- PITPNC1 (phosphatidylinositol transfer protein cytoplasmic 1)
- PITPNM1 (phosphatidylinositol transfer protein membrane associated 1)
- PITPNM2 (phosphatidylinositol transfer protein membrane associated 2)
- PITPNM3 (PITPNM family member 3)
- PLA1A (phospholipase A1 member A)
- PLCB1 (phospholipase C beta 1)
- PLCB2 (phospholipase C beta 2)
- PLCB3 (phospholipase C beta 3)
- PLCB4 (phospholipase C beta 4)
- PLCD1 (phospholipase C delta 1)
- PLCD3 (phospholipase C delta 3)
- PLCD4 (phospholipase C delta 4)
- PLCE1 (phospholipase C epsilon 1)
- PLCG1 (phospholipase C gamma 1)
- PLCG2 (phospholipase C gamma 2)
- PLCH1 (phospholipase C eta 1)
- PLCH2 (phospholipase C eta 2)
- PLCXD1 (phosphatidylinositol specific phospholipase C X domain containing 1)
- PLCXD2 (phosphatidylinositol specific phospholipase C X domain containing 2)
- PLCXD3 (phosphatidylinositol specific phospholipase C X domain containing 3)
- PLCZ1 (phospholipase C zeta 1)
- PLEKHA8 (pleckstrin homology domain containing A8)
- PLSCR1 (phospholipid scramblase 1)
- PLSCR2 (phospholipid scramblase 2)
- PLSCR3 (phospholipid scramblase 3)
- PLSCR4 (phospholipid scramblase 4)
- PLSCR5 (phospholipid scramblase family member 5)
- PLTP (phospholipid transfer protein)
- PREX1 (phosphatidylinositol-3,4,5-trisphosphate dependent Rac exchange factor 1)
- PTDSS1 (phosphatidylserine synthase 1)
- PTDSS2 (phosphatidylserine synthase 2)
- PTEN (phosphatase and tensin homolog)
- TPTE2 (transmembrane phosphoinositide 3-phosphatase and tensin homolog 2)

Set: PIP2(20:3(5Z,8Z,11Z)/18:2(9Z,12Z))
Link: http://www.hmdb.ca/metabolites/HMDB10126
